Compound: 317318-70-0
Species: Homo sapiens
Database: DSigDB
Evidence: ChEMBL activity

Targets (3):
- PPARA (peroxisome proliferator activated receptor alpha)
- PPARG (peroxisome proliferator activated receptor gamma)
- PPARD (peroxisome proliferator activated receptor delta)
